Organism: Mus musculus
Source: Alliance of Genome Resources disease annotations
Evidence codes: IEA electronic annotation; TAS traceable author statement

Associated genes (6):
- Cbs (cystathionine beta-synthase): implicated, TAS (Cbs<tm1Unc>) PMID:15386278; TAS (Cbs<tm1Unc>) PMID:25016930 | implicated via orthology, IEA based on CBS (Hsa), CYS4 (Sce), Cbs (Dme)
- Cth (cystathionine gamma lyase): implicated via orthology, IEA based on Cth (Dme)
- Mmadhc: implicated via orthology, IEA based on MMADHC (Hsa)
- Mthfr (methylenetetrahydrofolate reductase): implicated via orthology, IEA based on MTHFR (Hsa)
- Mtrr (5-methyltetrahydrofolate-homocysteine methyltransferase reductase): implicated via orthology, IEA based on MTRR (Hsa)
- Thap11 (THAP domain containing 11): implicated via orthology, IEA based on THAP11 (Hsa)

Further genes annotated to more specific terms (5):
Prdx1 Hcfc1 Lmbrd1 Mmachc Mtr

Disease: homocystinuria
An amino acid metabolic disorder that involves an accumulation of homocysteine in the serum and an increased excretion of homocysteine in the urine.
Identifier: DOID:9263
Synonyms: CBS Deficiencies; CBS Deficiency; CBS-RELATED CONDITION; CLASSIC HOMOCYSTINURIA; Cystathionine Beta Synthase Deficiency; Cystathionine beta Synthase Deficiency Disease
Parent terms: is a connective tissue disease; is a Metabolic Brain Diseases, Inborn; is a amino acid metabolic disorder; is a hyperhomocysteinemia
Child terms with annotated genes: Methylmalonic Aciduria and Homocystinuria (7); Homocystinuria-Megaloblastic Anemia (1)
